# Leukemia, Myelocytic, Acute

Organism: Homo sapiens
Source: DisGeNET, all sources
Class: Neoplastic Process

Score 0.3 or more (175):
CEBPA, FLT3, RUNX1, DNMT3A, ETV6, GATA2, JAK2, KIT, PTPN11, IDH1, IDH2, KRAS, NPM1, NRAS, TERT, TP53, WT1, NSD1, SBDS, CREBBP, KMT2A, SPI1, SETBP1, FANCA, FANCC,
FANCD2, FANCF, FANCG, CBFB, CBL, CSF3R, MECOM, FANCE, GFI1, HRAS, MLF1, MYH11, NUP214, MLLT10, SF3B1, TET2, PALB2, BRIP1, PICALM, INPP4B, U2AF1, CTNNA1, SEPTIN9, JAK1, NTRK3,
LPP, CHIC2, CHMP5, BCL2, RUNX1T1, RUNX3, CD33, CD44, CSF1R, CSF2, CSF3, ERG, FANCB, H1-2, HOXA9, MYC, NUP98, RAD51, SH3GL1, STAT3, SVIL, TSC2, PTPRT, BAALC, ASXL1,
TNFSF10, FAS, IRF1, NF1, KMT2C, CDK6, PIM2, BCOR, EP300, PSIP1, DAPK1, FOXO1, MN1, PVR, SETD2, EIF4EBP1, EPHX1, MET, S100A8, ARHGAP26, BRCA1, CD9, CUX1, HGF, HSPB1,
NOTCH2, SPARC, RASGRP1, ASXL2, MALAT1, ADCY7, ANXA2, CCND2, CNR2, DHX15, ERCC4, LYL1, POU4F1, NECTIN2, DLEU2, ACSL6, ZBTB7A, ANXA5, CBLB, CEBPD, CST3, FHL2, ID2, RGS2, S100A10,
EHD3, FANCL, SPRY4, ANXA4, ANXA6, AQP9, ATP1B1, BLM, CAPG, CAPN2, CASP7, CTSH, CTSZ, GPR183, LPAR1, ENO2, GTF2I, H1-0, HMOX1, MX1, PDE4B, RAD21, RAD51C, SGK1, TCEA2,
TRH, TRIO, TUBB2A, XRCC2, PXDN, ASMTL, SYNGR1, SH2B3, IFI30, MAD2L2, GAS2L1, EHMT2, VSIG4, CBLC, UBE2T, FXYD6, FANCI, ENAH, FANCM, BACH2, CTC1, VOPP1, SLX4, POLR2MP1, AGRN

Score 0.1 to 0.3 (843):
MYBL2, ZFP91, AFDN, MPL, ARID4A, SRSF2, THPO, ABCG2, PDGFRA, TP73, DDX41, ASRGL1, ELANE, ROS1, NRP1, FHIT, PPARG, MERTK, GORASP1, CYP2E1, REN, TEK, TOP2A, BRCA2, DOCK2,
HOXC13, ITGAX, TLE4, ULK1, AKAP12, HPSE2, BIRC2, BAG1, GSN, KCNQ1, NELL1, PBX1, PIGA, SLC22A1, CNDP2, COL18A1, TMEM132D, FOXN3, CP, ATF2, DKC1, DPP6, EBF1, GLI3, HIP1,
ITGA2B, RPS6KA1, RPS14, SPTBN1, STAT6, CCDC6, H4C2, ERC1, FOXP1, RBMS3, RABGEF1, ASB2, DHDDS, PARP9, EGLN3, SGCZ, CLEC4C, NEAT1, GADL1, TGM6, ABL1, ACACA, ASIC2, ADARB2, ADD2,
ADH4, PARP1, AKT1, AKT2, ANK2, ANK3, ANPEP, XIAP, ARR3, ZFHX3, ADGRB3, BAX, BCR, BID, BMI1, KLF9, C9, LDLRAD4, CACNA1B, CACNA1E, CACNA2D1, CACNB1, CALD1, CALR, CASR,
CAV2, CBFA2T3, CD6, CD14, CD19, CD80, CD34, CD38, CD47, CDA, LRBA, CDH13, CDK9, CDKN2A, CDKN2B, CDX2, CHGA, CHN2, CHRNA1, CHRNA7, CCR7, COL4A2, COL4A3, COL15A1, CPOX,
CSF1, CTNNA2, CTNNB1, CXADR, DAB1, DGKB, DCK, NQO1, DLST, DNMT1, DNMT3B, DOCK3, DPH1, DR1, ATN1, MEGF9, EIF4E, EPHA4, CLN8, ERBB3, ERBB4, ERCC2, ETV4, EXTL3, EZH2,
F12, PTK2B, FCER2, FGF12, FOXI1, FLT1, MTOR, FUS, FUT4, G6PD, GAB1, GALNT2, GATA1, GBE1, GEM, GP2, GPR26, GPR39, GRK5, GRK6, GRIA4, GRID1, GRIK5, GRIN2B, GSTM1,
GSTT1, HIF1A, HLA-A, NR4A1, HOXA@, HOXA10, HPS1, AGFG2, HSP90AA1, IFNG, IL1A, IL1B, IL2, IL2RA, IL3, IL3RA, IL6, CXCL8, IL10, IL15RA, ISG20, ITGAM, ITPK1, KCNH1, KCNJ15,
KCNN1, KDR, KIF2A, KIR3DL1, KISS1, KPNA1, KRT83, AFF3, RPSA, LMX1B, VWA5A, LRP1, LTBP1, MAP6, MCL1, MDM2, MDM4, MEIS1, KITLG, MGST1, MLLT1, MLLT3, MME, MMP3, MMP9,
MPO, ABCC1, MSH3, MTHFR, MTTP, MYB, MYO1D, NAB2, NCAM1, NDUFA5, NDUFB6, NFATC2, NFYA, NOTCH1, NTRK1, ROR1, NVL, OAS3, PCSK6, PAM, PAX5, PCSK5, PDE4D, PEG3, ATP8B1,
CDK14, ABCB1, PIK3CA, PIK3CB, PIM1, PIK3CD, PIK3CG, PKHD1, PLA2G5, PLCG2, PLXNA2, PML, PPL, PPP2R2C, PTPA, PRKAR1A, PRKCQ, MAPK1, MAPK8, MAPK10, MAP2K7, PSG11, PTGS1, PTPN14, PTPRA,
PTPRC, PTPRD, PTPRG, RAD51B, RARA, OPN1LW, RGS7, ROBO1, RPS6KA2, RPS24, MAPK12, SCT, CCL19, CXCL12, SGCG, SLC1A4, SLC1A6, SLC34A1, SLC20A2, SOAT1, SPG7, SRP54, STAT5A, STAT5B, GCFC2,
TRBV20OR9-2, TF, TGFB1, TMOD1, TNF, TNR, TTN, UROD, VEGFA, WRN, XRCC3, ZAP70, MKRN7P, ZNF205, CXCR4, KCNAB1, DEK, KAT6A, FXR1, ELL, H2AC4, PPFIA2, AP3B1, PLA2G4C, PDE8B,
DNAH17, SOCS1, PDE5A, ABCC3, ADAM23, SUCLG2, CCN4, PROM1, MTMR3, CCNA1, MBD2, USP13, SEMA5A, DCLK1, DLGAP2, KCNB2, HOMER2, PGS1, PSMF1, CREB5, RAB36, SLC25A44, ST18, CCDC144A, HDAC9,
HDAC4, KIAA0513, TBC1D5, MRPL19, ELMO1, SV2B, ATP2C2, HS3ST4, MVP, NR1I3, NUP153, USH1C, CEBPZ, RCL1, TRIM13, TOPORS, TCIRG1, B3GALT5, IKZF1, NCOA2, AGR2, MRPL28, TACC2, SORBS1, COLEC10,
RBCK1, FARS2, EBP, NRG3, NUP50, ARID5A, ME3, RAB10, RNPS1, SUB1, METAP2, SF3B2, POLR3A, NLGN1, TRAK1, RAB3GAP1, SHANK2, FBXO21, PALLD, PDZRN3, KDM1A, PDZD2, HECW1, TTLL5, MRPS27,
GRAMD4, TBC1D9, STAB1, KANK1, MINAR1, WWC1, NEMP1, KIAA0930, NEDD4L, SASH1, KHNYN, ARHGEF18, CRTC1, ICE1, AHCYL2, SIRT1, GPR161, BRD4, RIMBP2, PRAME, SEZ6L, DDAH1, ZIM2, RASGRP3, ABTB2,
FAM149A, MPC2, ABI3BP, SAMHD1, TENM4, LRRTM2, AUTS2, PHGDH, IL36RN, PABPC1, FETUB, AFF4, SPINK4, DIMT1, HPGDS, TNRC6A, CECR2, IGLV10-54, TMEM14A, CFAP263, NXT1, CD274, CNOT7, DMGDH, A1CF,
KCNIP3, SCAPER, NTM, TBX22, TMED5, ST8SIA3, LAP3, POLR1D, IPO11, ZDHHC2, SNX9, RHCG, LARS1, WWOX, ATP8A2, PHAX, BCO1, TRIM34, PCBP3, SNTG1, ANKRD16, AHI1, CNTLN, TMEM260, AIRIM,
SPATA6L, TMEM248, UACA, CEP192, SRBD1, CDCA8, ARHGEF10L, MAP1S, PGCKA1, ACOXL, DOCK10, ZNF407, RAB20, RNF126, CDC37L1, KANSL3, FRMD4A, ASF1B, CSGALNACT1, CACNA2D3, DOK5, PAG1, DCAF6, KLHL9, YLPM1,
FMN2, FSTL5, OLFML3, ADAMTS9, PCBP4, CAMK1D, SALL4, CAMK1G, CEMIP, TENM2, NWD2, ARHGAP31, RPTOR, SORCS2, CC2D2A, NCEH1, MARCHF4, SHROOM3, STIM2, DPP10, ZSWIM5, MEAK7, PLEKHB1, HIVEP3, ALX4,
NEUROD6, PRDM16, CLSTN2, XYLT1, DNAJC1, ATL2, CSMD1, SMYD3, MTARC1, ZNF574, NT5DC2, MARCKSL1, PCDH15, AACS, CYP4F12, OTUB2, OR10R1P, GALNT14, EFL1, HECTD3, KLF3-AS1, TUT7, ANKRD55, ZBBX, TLE6,
ARHGAP28, ERMP1, WLS, WWC2, LRRTM4, MAP3K19, TRIM46, SPSB1, PDGFD, BPIFB2, UBXN6, THSD7B, CMIP, KDM7A, ILKAP, GDPD5, DIAPH3, ISCA1, PPP1R14C, SBF2, ST6GALNAC5, ZNF93, FAM107B, CCDC3, FRMD8,
HDAC10, ZRANB3, USP44, PRAM1, PRXL2A, PHF6, CHCHD6, RAB11FIP4, IL38, MS4A14, MYO18B, LNX1, HDGFL2, CRACR2A, PYROXD2, GPAT3, HAVCR2, POMGNT2, FBH1, LINGO1, PLXDC2, TMEM87B, IGSF21, PHYKPL, TUBGCP6,
NAV3, NAV2, LHX4, GLB1L2, MLIP, CREB3L1, CCDC149, TMEM259, COL23A1, TDRD12, ZNF585B, DNER, NEURL3, SYCE1, GLCCI1, BTBD9, CSMD2, XKR4, FMNL2, ZNF618, LRRC3B, CIB3, PARD3B, TRIM6, C10orf90,
JDP2, TC2N, TMEM266, WHAMM, FSD2, OVCA2, ZNF787, C19orf47, SYT2, OR6P1, C2orf76, CPNE4, FAM3D, SLCO6A1, DNAJC21, COL26A1, MYO3B, SUN5, MACROD2, DEFB127, ASB15, LDLRAD3, LINC00924, RBFOX3, RTN4RL1,
WBP2P1, ZNF555, SLC35F3, GLIS1, RNF187, GNAS-AS1, TMEM161B, SH3RF2, PLAC8L1, IQUB, LINC00964, LINGO2, TTLL11, SAXO1, KIAA1958, CLEC12A, USP32P1, ZNF383, PRSS35, ZNF800, SLC30A8, COL22A1, TPM3P2, S100Z, CCER1,
TTC21A, APLF, SLC39A11, DENND6A, C7orf33, STOX1, PRSS54, AK9, OARD1, PI16, PHACTR1, SERPINB9P1, THSD7A, ITPRID1, LINC00315, CADM2, RPL10AP2, METAP1D, CFAP299, IGFBP7-AS1, GOLGA2P11, COL6A5, OFCC1, STK32C, SUCLG2P2,
PROX2, EPHA10, BTBD8, SLC9A9, EPHA6, CCDC66, IQCM, LINC01622, CCDST, CCDC39, CCDC18, SH3RF3, GSTK1, MROH7, LHFPL3, SBK1, SHISA6, NUGGC, LINC02906, C9orf153, TRIM77, OR6C1, OR6C7P, OR6C75, OR6C71P,
CES1P2, ARL5C, SKINT1L, OR10R3P, OR6Y1, KRT16P2, LINC00664, LINC01121, EML6, LINC02245, TEX41, SNX30, OR6C66P, MIR155, MIR223, MIR29B1, MIR29B2, LINC00615, LINC02372, LINC01720, TRIM6-TRIM34, PALM2AKAP2, RPL39P5, SMPD4P1, LGALS9DP,
LINC02223, ZNF652P1, CXADRP1, MFF-DT, ICE2P2, GTF2IRD1P1, RGPD2, SEC14L6, HSP90AA5P, TVP23A, MIMT1, SLC8A1-AS1, TZMP1, ZNF730, ZNF663P, HNRNPA1P13, SNAP25-AS1, CCDC18-AS1, PDCL3P3, MSC-AS1, SBF1P1, RPS19P6, ARHGEF33, WTAPP1, LMCD1-AS1,
ALL1, FMO7P, BUD13P1, RCC2P6, CYP51A1P3, LINC02532, LINC00578, STARD4-AS1, LINC01532, LINC01503, LINC00867, MIR3681HG, NUP50-DT, TTN-AS1, STX18-AS1, ZNF213-AS1, MROH7-TTC4, CFAP418-AS1, HLX-AS1, HOXC13-AS, ATP6V0E1P1, CHIAP3, LINC02169, LINC01081, LINC01358,
ROR1-AS1, LINC01470, LINC01049, LINC02355, LINC01811, LINC01483, LINC01679, LINC01858, LINC02261, PIRAT1, LINC02613, HORMAD2-AS1, SCN1A-AS1, LINC00970, LINC01500, LINC02542, LINC01594, PAUPAR, LINC01177, CYP4F9P, LINC02463, LINC02309, LINC01675, LINC01894, LINC02559,
MECOM-AS1, LINC02505, LINC02472, LINC00972, LASTR, LINC02782, ANK2-AS1, LINC02509, LINC02641, LINC01846, LINC02794, B3GALT1-AS1, RNU2-49P, LINC02666, LINC01705, LINC02055, H3P9, H3P10

Score below 0.1, mostly text-mined (2093):
AADAC, AXL, BTK, RUNX2, CD86, CDKN1A, CHEK1, CTLA4, CYP1A1, EGR1, EPHB2, HDAC1, HLA-B, HOXD13, NEDD8, PTPN6, RET, SET, FBXW4, AURKA, XPO1, NR4A3, KLRK1, DLL1, MSI2,
MIR29A, KLRC4-KLRK1, ACTB, CASP3, CDK4, CDKN1B, FGFR1, IL18, MUC1, NFE2L2, RAF1, VDR, YY1, PTP4A3, SEPTIN6, TRIB2, TET1, ARHGAP24, MIR34A, AMELX, ATM, CALCA, COL11A2, CYP3A4, DECR1,
EGFR, ELN, EVPL, FGF2, FUT1, GLS, HLA-DRB1, IGF1, LMO2, MT-CO2, PAFAH1B1, PDCD1, PRKAA1, PRKAA2, PRKAB1, PSMB6, PTEN, SYK, TLR2, TLR4, TSC1, ZBTB16, HMGA2, NR0B2, ARHGEF1,
TRIB1, WT1-AS, MIR126, MIR150, COMMD3-BMI1, AHR, ANGPT2, BCS1L, CALM1, CALM2, CALM3, CDK2, CREB1, DCC, DHODH, EDNRA, SLC29A1, ETS2, FCGR3B, FOXC1, FOXO3, FLT3LG, GABPA, GAS6, HDAC2,
HLA-C, MNX1, HTC2, ICAM1, IGH, IL4, IL5, TNFRSF9, INPP5D, LGALS3, MEF2C, MMP2, NME1, PBX3, PRKCA, PTGS2, TFRC, YWHAE, HRX, KLF4, APOBEC3B, SNAP91, EFS, MLLT11, PLCB1,
FOXP3, ACKR3, DERL1, RBM45, PGP, MIR142, MIR146A, MTCO2P12, ABO, ADRA1A, ADRA2B, ABCC6, ATR, CCND1, BRAF, BRS3, VPS51, CASP9, MS4A1, CD40, CD79A, CDX4, CEBPE, CRYZ, MAPK14,
DDIT3, FCGR1A, FCGR3A, FOXM1, FOS, GLI1, GPR42, GSTP1, HFE, HIC1, HMGB1, HMMR, HES1, IRF8, IFNA1, IFNA13, IGF1R, IDO1, JUN, LEP, MOS, CD200, PRKN, PLK1, RAC1,
RELA, SCN4A, CCL2, SKI, SLC25A1, SPP1, SSTR4, SYT1, THY1, TPMT, KDM6A, VEGFC, VIM, XBP1, CNTNAP1, LPAR2, AURKB, BCL2L11, CXCR6, CTCF, SMR3B, LILRB4, KAT6B, BBC3, LEF1,
KRT20, BCORL1, BCL11B, WNK1, MUL1, GLIS2, CBLL2, CENPV, NCR3, MIR10A, MIR15A, MIR34B, HOTAIR, ABCA3, APP, ASAH1, OPN1SW, CDK8, CHGB, CTAG1B, CYP2B6, E2F1, EGF, EPAS1, EPO,
ESR1, ETS1, F3, FABP4, KAT2A, HOXA4, HOXB@, HOXB3, IFI27, IGFBP2, IL15, IRF2, ITGB2, JAK3, KIR2DS1, LYZ, SMAD4, CD99, NFKB1, NT5E, PEBP1, PAK3, PCNA, PIN1, PMAIP1,
POU2F2, PRKCB, PRTN3, PSMD9, PVT1, RARG, RB1, RRAS, RRM1, SELL, SEMG1, SFRP1, SFRP2, SLC22A2, SMARCA1, SOX4, STK11, TIMP2, TOP2B, TRAF6, WEE1, GFI1B, AKR1C3, TNFRSF18, DLK1,
IL18R1, HDAC3, MSC, ADGRG1, EBI3, CD96, ATG7, ZNRD2, DCTN6, DKK1, NT5C2, SGSM3, TMED7, FIS1, CXXC5, CD244, TLR9, NSD3, TUG1, MEG3, CCL28, POGLUT1, RALGAPB, ARID1B, FTO,
PHF23, FIP1L1, USP42, CCDC26, A2ML1, CTAG1A, TICAM2, MIR124-1, MIR130A, MIR143, MIR193A, MIR204, MIR221, MIR335, MIR196B, MIR378A, TMED7-TICAM2, H3P23, NAT2, ADM, JAG1, ALDH1A1, ALPP, ANGPT1, APAF1,
BAK1, BCL2L1, KLF5, CASP1, CASP8, CBS, CD7, CD40LG, ADGRE5, CDH1, CEBPB, CCR5, CTSG, CYBB, CYP2C19, CYP2D6, DAP, ACE, ARID3A, DUSP7, ELK1, ENG, ERN1, EZH1, F2R,
FER, FLI1, MLANA, FOSB, GLI2, GRN, PDIA3, GZMB, HCK, HHEX, HLA-DRB4, HNF4A, HNRNPK, HOXA5, HOXA7, HOXB2, HOXB4, PRMT1, IGFBP7, IL1RN, IL7, ITGAL, CD82, KIR3DL2, KRT7,
LBR, LEPR, LYN, SMAD1, MEFV, MGMT, AFF1, MLLT6, MSH2, SEPTIN2, GNE, NOS1, NOS2, OGG1, PDGFRB, PDK1, PLAUR, PLSCR1, POU5F1, SRGN, MAPK3, MAPK7, MAP2K1, PTK7, RPS19,
S100A4, S100A9, SATB1, CCL3, SMARCB1, SRI, MAP3K7, TAL1, TFR2, THBD, TIMP1, TIMP3, TNFRSF1B, TNFSF4, TNFRSF4, UMOD, WNT5A, XRCC1, MOGS, TAM, FZD4, FZD9, BECN1, TNFSF13, TNFRSF11A,
TNFRSF10A, CFLAR, SQSTM1, BCL10, SOCS3, LONP1, NCR2, NCR1, ZEB2, SETDB1, BCL2L10, ABCB6, TSPAN3, CALCRL, LILRB2, CITED2, PRMT5, CIB1, PRDX4, TXNIP, CD226, STAG2, MTHFD2, RAB40B, RIPK3,
CHEK2, ANKRD26, ZHX2, KDM6B, DICER1, CADM1, GNL3, PDCD4, IGHV1-12, ERVW-1, ADGRE2, IL22, EGFL7, NT5C3A, DCDC2, SCLY, BCL11A, TESC, QRSL1, PBK, SLC12A9, CIP2A, GATM, BRD9, DOT1L,
ABCC11, PRRT2, OSCP1, IL23R, TIGIT, MIRLET7A3, MIRLET7B, MIR10B, MIR182, MIR183, MIR192, MIR19A, MIR20A, MIR22, MIR222, MIR23A, MIR96, MIR17HG, MIR340, MIR342, MIR370, MIR424, MIR425, MIR451A, POU5F1P3,
POU5F1P4, UCA1, POTEF, CCAT1, SAMD9L, ACP3, ALB, AKR1B1, ALK, ALOX5, ALPI, ANG, APEX1, BIRC5, APOE, APRT, FASLG, AR, ARNT, ASNS, ATF4, BAD, BCAT1, BCL2A1, ZFP36L2,
BSG, BST1, CCK, CD36, CD58, CD59, CD74, CDK1, CDC25A, CDC25B, CDKN1C, CDR1, CES1, AKR1C4, CHIT1, ABCC2, KLF6, CORT, CRABP1, CRK, CCN2, DDX10, DLX4, DNTT, DOCK1,
EFNA5, ELF3, ELF4, NR2F6, ERBB2, ERCC5, EWSR1, FDXR, FGF1, FGFR2, FLNA, FN1, FOLR2, GCLC, GNA12, GPX3, CXCL2, GSK3A, GSK3B, CFHR1, HLA-G, HOXA1, HOXA11, HOXB6, HOXC@,
HSF1, HSPA4, HSPB2, HSP90AB1, IAPP, IDUA, IGF2, CCN1, IL1RAP, IL6ST, IL7R, CXCR2, IL17A, ILK, ITGA6, IRF3, ITGA2, ITGA5, JUND, KIR2DL1, LAG3, STMN1, LGALS9, LIF, SMAD3,
SMAD5, MATN1, MCC, MAP3K5, MEN1, MFAP1, MIF, CXCL9, MLH1, FOXO4, MMP7, MMP15, MPP1, MSD, MT1E, MVD, MYCN, MYH9, NBN, NUCLEOLIN, NFATC1, ORC5, P4HB, PCYT1A, PECAM1,
PF4, PLAG1, PLAGL2, PLCG1, SEPTIN5, POU2F1, MED1, EIF2AK2, PRL, PSMA7, PTBP1, PTPN1, PURA, PURB, MOK, RAG1, RAP1GAP, RAP1GDS1, PLAAT4, RASA1, RASGRF1, KDM5A, REG1A, RING1, RNASE3,
ROCK1, RPN1, RPS6, S100A12, SAA1, SCN10A, CCL5, CCL11, SELE, SFRP5, SLC2A1, SLC9A1, SLC12A3, SMARCA2, HLTF, SMARCD2, SMPD1, SNAI1, FSCN1, SOS1, SPN, SRY, SSX2, STAT1, SULT1A1,
ABCC8, TBCC, TCF4, PRDX2, TERC, TLE1, TNFRSF1A, TOP1, TP53BP1, TPT1, NR2C2, TSG101, TTR, TXN, TYMS, TYRO3, SUMO1, UGCG, UQCRFS1, VIS1, WAS, LAT2, WNT1, XPC, FZD5,
AIMP2, SMC1A, EOMES, IKBKG, RIPK1, TNFRSF10B, SOCS2, GGH, CDK5R1, NR1I2, PER2, FUBP1, HSPB3, CBFA2T2, IL33R, UBE2L6, ADIPOQ, GRAP2, LPXN, TMPRSS11D, ATG5, CLOCK, WTAP, BCLAF1, KEAP1,
MELK, GAB2, ABI1, TANK, HDAC6, PDCD7, LRPPRC, OLIG2, CTDSPL, ABCC4, IRF9, CPQ, SLU7, AHSA1, KHDRBS1, PTGES3, NES, PLK2, PPP1R13L, HPSE, RALBP1, TMED10, KCNQ1OT1, GLIPR1, WDR5,
ADAMTS13, KAT7, WDHD1, RASSF1, CILK1, SIRT2, MPRIP, RCOR1, MLC1, SIK2, ANKRD28, ICOSLG, SIK3, NOMO1, CBX7, SUZ12, LPAR3, DAPK2, SSBP2, SNHG1, RNF19A, SIN3A, L3MBTL1, POLDIP2, INTS1,
DNAJC2, VENTX, DCPS, HIPK2, TBK1, IGK, TLR7, MAP3K20, FXYD5, APTX, RMDN3, NAT10, DDX43, NLRP2, ATF7IP, CHFR, AP5M1, EAF2, KMT2E, METTL3, BIRC6, ZNF687, KLHL1, IL21, LGR6,
NOD2, COP1, CLEC7A, CDC73, NANOG, ULBP1, PDCD1LG2, SETD7, BCL2L12, JAM3, MAGT1, ARID5B, MAML2, C19orf48P, LGALS12, IL33, MTDH, G6PC3, IL17F, MRGPRX3, MRGPRX4, GPR151, PRIMA1, SPRED1, OXER1,
JMJD1C, GPRC6A, MRGPRX1, TMED10P1, CLEC4D, LIN28B, HOXB-AS3, MIRLET7C, MIR100, MIR122, MIR125A, MIR134, MIR139, MIR144, MIR145, MIR191, MIR19B1, MIR203A, MIR21, MIR212, MIR217, MIR23B, MIR25, MIR29C, MIR30C1,
MIR30C2, MIR34C, MIR99A, VN1R17P, ZFAS1, GPR166P, MIR375, MIR363, MIR495, MIR193B, ANXA8, MIR628, ANXA8L1, CDKN2B-AS1, SYCE1L, ZEB2-AS1, HOTTIP, MIR3151, LOC102724560, IRAIN, PERCC1, CERNA3, RN7SL263P, LINC02605, H3P17,
ABL2, ABR, ACHE, ACLY, ADAR, ADD1, AP2A1, TLE5, AGER, AGRP, AGTR1, AHCY, ALOX12, ANK1, ANXA3, APC, APOA1, APOA4, AREG, ARG1, RHOH, BMAL1, STS, ARSD, ASS1,
ATF1, ATHS, ATP7A, B2M, BAAT, BACH1, BARD1, BCHE, BCL3, PRDM1, BLVRB, BMP1, BMP4, BMPR1A, BMPR2, BMX, BTG1, BUB1, BUB1B, C5AR1, DDR1, CAMK4, CAMLG, CAMP, CAPN1,
CASP2, CAT, CAV1, CBR1, CBR3, CCND3, CCNT2, CD1A, CD2, MS4A3, CD22, CD27, CD28, TNFRSF8, TNFSF8, CD48, CD53, CD63, CD70, CD72, CD81, SEPTIN7, CDC25C, CDC42, CDH2,
CDK5, CDK7, CDKN2D, CDKN3, CD52, CDX1, CEBPG, CEL, CETN1, CGA, CGB3, CHD1, CHD4, CHRM3, CHRNA4, CKMT1B, CKMT2, CLC, TPP1, CLTC, CMA1, CNTFR, COL12A1, COX8A, CPT1A,
CR1, CRIP1, CSF2RA, CSN2, CSNK1A1, VCAN, SLC25A10, CTSB, CTSK, CTSL, CX3CR1, CYP1A2, CYP1B1, CYP7A1, CD55, DAG1, DAXX, DBH, DDT, DFFB, TIMM8A, DGUOK, DHFR, DLAT, SARDH,
DMP1, DOK1, DRD2, DUSP1, DYRK1A, E2F3, E2F4, S1PR3, EEF1A1, EFNA2, EGR2, EIF2S1, EIF2S3, EIF4B, ELAVL2, ELF1, ELF2, ELF5, MARK2, ENDOG, EPB41, EPHA1, EPHA3, EPHB4, EPS8,
EPS15, ERCC1, ESR2, ESRRB, EYA2, F2, F2RL1, F9, FAT1, FCGR2A, FCGR2B, FCGRT, FES, FGF3, FGF4, FGF13, FGFR3, FGFR4, FGR, FH, VEGFD, FKBP4, FLT4, FOLR1, FRA7G,
FRK, FRZB, NR5A2, FTH1, FTL, FUT6, FUT7, FYN, GAPDH, GATA4, GBX1, GBX2, GC, GDNF, GGT1, GHRH, GHRHR, GJA1, GCLM, GLUL, GNA15, GNG11, GPI, GPER1, MKNK2,
GRB10, NR3C1, CXCL1, GSPT1, GSTM2, MSH6, GTF2H1, GTF2H4, GUSB, GYPA, GYPB, GYPE, GZMA, H2AX, H1-1, HCLS1, HDC, HK2, HLA-DMA, HLA-DMB, HLA-DOA, HLA-DOB, HLA-DPB1, HLA-DQB1, HLF,
HLX, HNRNPA1, HNRNPH1, HOXA2, HOXA3, HOXA13, HOXB1, HOXB5, HOXB7, HOXB8, HOXB9, HOXC4, HOXC5, HOXC6, HOXC11, HOXD10, HOXD11, HPR, HPRT1, HSPA9, HTR1B, ID1, ID4, IFNAR1, IFNB1,
IGFBP3, IGKV@, IL1R1, IL2RB, IL13, INS, INSR, IRAK1, IRF4, IRF7, ITGA4, ITGAV, ITGB1, ITPKB, ITPR1, JUNB, KCNH2, KCNJ5, KIR3DS1, KLRD1, KRT31, LAIR1, LAMP2, LCK, LCN2,
LCP2, LDLR, LGALS1, LIFR, LIG3, LIMS1, LIPE, LLGL1, LTA, LTB, EPCAM, NBR1, MXD1, SMAD6, SMAD7, MAGEA3, MAGEB2, MARK1, MATK, MAZ, MBL2, MEIS2, CIITA, MIP, MITF,
MKI67, MAP3K10, MMP1, MMP14, MNAT1, MNDA, MPI, MPST, MSI1, MSX1, MT3, MT-CO1, MT-ND4, MTR, MYD88, MYH8, MYH10, NDUFA2, NELL2, NEO1, NEUROD1, NF2, NFE2, NFKB2, NFKBIA,
NFYB, NGF, NKG7, NNAT, NME2, NOP2, NOS3, NOTCH4, CCN3, NPAS2, NTF3, OAP, ODC1, OPRK1, P2RX5, PA2G4, PAEP, PAK1, PAWR, PBX2, PDC, PDGFB, PDK2, PDK3, ENPP3,
SLC26A4, PFKFB3, SLC25A3, PIK3R1, PIP, PIP4K2A, PKD1, PKM, PLA2G4A, PLAU, PLCB4, PLEC, PLG, PLN, PLS3, PMM2, PMS2, PRRX1, PNLIP, PNN, POLR2A, POU1F1, POU5F1B, PPIA, PPP1R1A,
PPP2R2A, PREP, PRKACB, PRKCD, PRKCH, PRKDC, PSMB9, PSMC6, PSMD12, PTAFR, PTH, PTPRE, PTPRJ, PTPRR, RAB27A, RAB27B, RAC2, RALB, RAP1A, RARS1, RARRES2, RASA2, RBBP4, RBP1, REL,
RFC3, RHEBP1, RNF2, RNF6, ROBO2, RPS6KA3, RPS6KB1, RPS15A, RREB1, RRM2, RXRA, S100A1, S100A3, S100A6, S100B, SAI1, SALL1, ATXN1, SRL, CCL3L1, CCL13, CCL17, CCL22, CXCL5, SDC4,
SELPLG, MAP2K4, SETMAR, SRSF1, SH3BGRL, SHB, SHH, SHMT1, ST3GAL4, PMEL, SIX1, SKP2, SLC1A5, SLC2A3, SLC2A5, SLC3A2, SLC4A1, SLC5A5, SLC16A1, SLC19A1, SLC22A4, SLPI, SMARCA4, SMARCC1, SMO,
SOD2, SORL1, SOX9, SOX12, SPINK1, SPINK2, SRC, SRPK1, STAT4, STC1, STK3, SYCP1, TAC1, ADAM17, TAF1, TAF4, TAF12, TAP2, TAT, TAFAZZIN, TBCE, TBP, ELOC, TCF3, ZEB1,
TCF21, TDG, TMBIM6, TERF1, TFAP2A, TFE3, TGFBR1, TGFBR2, TGIF1, THRA, TIAM1, TIE1, TK1, TLR1, TLR3, TPD52, TPD52L2, TPM3, TPR, TRC-GCA24-1, TRAF2, TRAF3, TRPM2, TRPS1, TTC4,
TWIST1, TXNRD1, TYR, UBE2E1, UBE2E2, UBE2I, UBE3A, UCN, UGP2, UNG, NR1H2, USP1, VAV1, VCAM1, VIP, VWF, WNT10B, WNT11, YWHAZ, ZIC2, ZNF23, PCGF2, ZMYM2, PRDM2, REEP5,
LAP, FZD3, TFPI2, ST7, RASSF7, PTP4A2, KMT2D, AAAS, CLLS2, GPR68, TCL1A, ANP32A, SLC7A5, TAF15, WT4, CDR3, MIA, MLRL, ZRSR2, USP9X, USP9Y, H4C9, FZD1, FZD6, H4C1,
H4C4, H4C6, H4C12, H4C11, H4C3, H4C8, H4C5, H4C13, H4C14, MAD1L1, PIP4K2B, CMAHP, SNHG3, CUL2, SMARCA5, PIK3R3, PARG, GAS7, DGKZ, YBX3, CAMK1, PIR, MKNK1, KHSRP, PDLIM4,
TP63, NUMB, DYNLL1, TNKS, EIF3A, EIF3D, STX11, TRADD, CRADD, TNFSF9, TNFRSF14, FADD, SIGLEC5, TNFRSF10D, TNFRSF10C, TRIM24, CDKL1, CES2, NRP2, TMEM11, TSC22D1, PER3, ARHGEF7, SPHK1, DDX18,
EIF2S2, CPNE3, CACNA1G, MBD4, WASF1, TNFSF18, NOL3, DOK2, ARTN, PRC1, ASH2L, USP2, USP10, FCGR2C, SMC3, AIFM1, CCNE2, ARHGEF2, IL32, S1PR2, TRIP11, CD163, TAOK2, TXNL1, ITGBL1,
PPIG, HOMER3, IL27RA, SH3BP5, MYOT, GDF15, CIRSR, MACROH2A1, BCAR1, BABAM2, RBM39, CARTPT, NCOR1, TCL1B, FEZ1, IKBKE, KDM4A, ESPL1, DOCK4, SART3, SETD1A, KMT2B, MTSS1, IST1, FCHSD2,
P2RY14, MAFB, CD302, DLEC1, HS3ST3B1, HS3ST2, FGF19, MED12, CCS, SMC4, UBA2, ABCC5, NR1H3, PTPRU, EDIL3, NAMPT, ALG3, EIF1, MSLN, CDK2AP2, STUB1, SF3A1, TRAIP, PAK4, KATNB1,
DLEU1, SEMA3A, DLC1, NDRG1, RACK1, BASP1, IFITM3, ARIH2, CARM1, KAT5, NEBL, ANP32B, CXCL13, PRPF8, SLCO1B1, HEXIM1, IGF2BP1, IGF2BP2, LBX1, KLF1, NUDC, KDM5B, ZMYND11, ARPP19, CCL27,
RUVBL2, LILRB1, ADAM28, HCST, NMU, PRDX3, SDS, SLC27A5, WWP1, RPP14, PRDM5, CEP43, CORO1A, LDB3, MAP4K1, WIF1, AKAP13, POLG2, SNF8, NRM, CD300A, ACOT7, TUSC2, GABARAP, U2AF2,
OIP5, IKZF2, ATF5, MTF2, ADGRL1, CARD8, CD93, PLA2R1, WDFY3, SNRNP200, PHLPP2, FNBP1, SMG1, VWA8, KDM4C, SIPA1L3, CDK19, MCF2L2, NUP205, LARP4B, NBEAL2, SYNE2, ARC, ADGRL3, SYNE1,
ARHGEF12, PPP1R13B, SIRT3, KCNH4, TPSD1, HEY1, ICMT, QPRT, MORC3, SRRM2, MAPK8IP2, RBFOX2, CDK20, PIGN, SMUG1, VSIG2, RIGI, FAM215A, SPO11, NUP62, LDOC1, SGK3, LAMP5, KIAA1549L, PRPF40B,
PRDX5, FBXL2, PART1, PRKD2, LETMD1, POT1, ZNF521, IBTK, ATRNL1, WIPI2, PRPF31, EPC2, ZBTB20, NAT9, FBXO9, FBXO8, MYOF, LATS2, CHORDC1, SIGLEC7, INVS, IL17B, GNMT, PCDH17, PDLIM3,
MCAT, DESI1, IGKV1-5, TRDV2, TRDV1, IGKV2-29, REM1, DEXI, LAMTOR2, MCTS1, ICOS, GPR132, DNMT3L, TBX21, SPANXA1, SLC40A1, NT5C, RRM2B, NOX4, SYCP3, ARHGEF3, TAS2R10, F11R, ASCC1, EXOSC3,
GOLT1B, CRYL1, MLXIPL, ADIPOR1, RMDN1, IRAK4, SDF4, LINC00328, DCTN4, HERC5, PLCE1, MZB1, IER5, FZR1, TRPV2, PPME1, ANAPC7, YTHDF2, SIRT6, NT5DC3, IL23A, GDE1, SRRT, SF3B6, ACSL5,
CES1P1, CMPK1, RTEL1, KDM3B, IL17D, MBD3, GPR84, H2BC12L, SOX18, TERF2IP, TAF7L, ROBO4, DDIT4, DLL4, PAF1, UGT1A1, DYM, SWT1, BCAS3, BEST2, DPP8, CASZ1, WIPI1, MSTO1, RCBTB1,
TRIM62, IMP3, FBXW7, ACER3, DRAM1, ZNF331, GPRC5D, SMPD3, IL17RB, SOX6, SYBU, IARS2, YJU2, SEPTIN11, EMC3, ZC3H15, BEX1, HDAC8, GPRC5C, MYDGF, PCDHA@, RPRM, DIABLO, POLE4, AKIP1,
SLC2A4RG, TCIM, PNO1, THAP10, EXOSC5, SMYD2, CHPT1, KNL1, TIGAR, CD177, PELI1, NDRG2, INTS2, MIB1, DOCK6, PREX1, MRTFA, EP400, CHD8, METTL14, TRIB3, POLD4, ZNF410, CTDSP1, RBM25,
PRM3, SCPEP1, SLC25A19, APOBEC3G, GAS5, SRR, SLC28A3, CRLF2, VSIR, ROBO3, SOX17, DCLRE1C, RTN4R, WNK2, CUEDC2, DDA1, ELOVL6, LILRA6, FSD1, IRX3, BHLHE41, SLC52A2, ZMAT4, LIN28A, RERGL,
EHMT1, PIP4K2C, DOCK5, RMI1, MYCT1, SPHKAP, EPC1, ULBP2, COASY, CD276, TSGA10, SLC38A1, CLPB, LBH, VMP1, CDCA3, CHST9, SOX7, RAMAC, CRISPLD2, L3MBTL2, FSD1L, MIXL1, PRSS27, NCALD,
KAT8, TRAF7, FLYWCH1, ELOF1, MAK16, KDM2B, ATAD1, ZNF382, RITA1, NUDCD1, UBASH3B, NKD1, SLC22A16, DIXDC1, SCIN, RPPH1, WNT3A, LMLN, GADD45GIP1, DPP9, TTC5, TIFA, SHKBP1, PRDM6, CGB5,
CGB8, CYTOR, AZIN2, DTX2, AD7, NLRP3, RASGRP4, MRGPRF, LRG1, TWIST2, PRAP1, RHEBL1, H4C16, AEBP2, LEO1, NIPA1, SPACA3, SNHG29, INO80C, WTIP, UHMK1, NMS, TMEM18, KCNH8, CD200R1,
AMER1, DOCK11, CTCFL, SRXN1, SIRPA, CACUL1, E2F7, LINC00239, PWAR1, CD300LF, LINC00662, PTPRVP, PM20D1, SIK1, PLB1, RMDN2, SGO1, BTLA, CCDC50, SLC35G1, SLC5A8, ZNF296, PARP15, ZNF384, APOBEC3A,
TET3, DOK6, SPESP1, IL27, EBF3, C10orf53, SBF2-AS1, H19, KSR2, LINC00641, CXCL17, LINC00319, TUSC7, DOK7, FRYL, HOXA-AS2, NSMCE2, TREML1, ABCB5, TSPAN33, GOLGA6A, LEUTX, H3P44, LINC01193, NUP43,
LINC00265, ASPG, NRROS, SNHG5, RTL1, TMPRSS11F, CSAG3, MYO18A, BCRP2, CASC15, LINC01194, MIR106A, MIR1-2, MIR124-2, MIR125B1, MIR137, MIR148A, MIR149, MIR16-1, MIR17, MIR181A2, MIR188, MIR196A1, MIR200B, MIR200C,
MIR210, MIR215, MIR27A, MIR302A, MIR30A, MIR30D, MIR32, MIR9-1, MIR98, CCL3L3, PIM3, MIAT, MIR326, MIR328, MIR330, MIR331, MIR337, MIR338, MIR339, MIR345, MIR377, MIR382, CKMT1A, KIR2DL5B, MIR429,
H4C15, DUSP5P1, MIR431, MIR485, MIR488, MIR490, MIR494, MIR496, MIR498, MIR523, MIR500A, MIR504, ZNF704, MIR483, MIR486-1, LEF1-AS1, CRNDE, BCRP1, BCRP3, LOC646762, SCFV, NCF1, GGTLC5P, NME1-NME2, HNRNPA1P10,
MIR33B, MIR582, MIR592, MIR600, MIR608, MIR638, MIR650, MIR663A, SSX2B, GGTLC3, GGT2P, SPANXA2, CCR2, GGTLC4P, MIR758, PSS, KTWS, SNORD126, VTRNA2-1, MIR216B, MIR708, MIR874, BMI1P1, BSPH1, TSTD1,
MIR181A1HG, KIR2DS2, LINC00899, H3C9P, MIR1275, MIR1271, FTX, AAA1, MIR4319, MIR3154, MIR4262, MIR3662, ZNF571-AS1, MICA, PPR1, P2RX5-TAX1BP3, MIR4739, MIR4462, ERVK-20, MIR4725, PCAT1, ERVK-18, AAA4, APOBEC3A_B, AK6,
MIR7977, THRIL, CSAG2, LOC102723996, LOC102724334, SIK1B, LOC102724594, ERVK-32, LOC110806263, LOC111589215, H3P13, H3P8, H3P30, H3P42, H3P47, H3P5, H3P40, MIR223HG

UMLS: C0023467
